Organism: Homo sapiens
Source: ChEA3 tissue library, colon
Content: genes co-expressed with the factor in samples of this tissue

Co-expressed genes (300):
NTMT1, WDR83, H2BC20P, TAF6L, GPRASP2, FBF1, CIMIP2B, HAPLN2, NUDT18, WDR86, UBE2F-SCLY, HPF1, RFESD, PPP1R3F, CORO6, FOXO3B, ELP6, AC009487.6, C16orf86, FDXACB1, NLRP14, SEMA6C, ZNF324B, RPL37AP1, LINC02693,
INTS5, MEPCE, RP11-541E12.1, LIMS3, SH3BP5L, EIF4BP9, TSSK6, SUPT20HL2, TRIM65, AC037459.4, RIBC2, C2orf42, PROCA1, RP11-97C18.1, AKAP8L, SPMAP2L, DEMA1, NKAPL, HIGD2B, B3GALT6, USP42, STAG3L1, C5orf34, RP11-195F19.5, ADPRM,
CTU1, CTD-2135J3.4, C3orf18, KCNAB3, MIEF2, RIC8A, BRSK2, MPP2, U91328.2, RP11-846F4.6, RAP2CP1, KIF7, PIDD1, PMS2P2, KCTD7, USP11, RUFY1, FHL3, RP11-211N8.3, RP11-290H9.2, RNF220, SLC39A1, ENKD1, ABHD17AP6, IWS1,
HNRNPA1P36, TENT4A, MTERF2, SNAP47, RADIL, ZBED8, CERS4, PARD6A, FAR2P3, TPD52L2, JADE2, ARMCX6, RP11-174O3.3, PARP16, FMC1, SLC25A41, BAHCC1, NIPSNAP3B, ZDHHC1, KANSL1L, RP1-313L4.4, SLC25A14, ULK1, PDHX, EMC8,
LYSMD4, SDR42E2, UBTF, ADHFE1, SPPL3, SHF, TEC, C9orf43, DEXI, MEX3B, NHEJ1, ZMYND19, SF3B4, RBM14-RBM4, LRSAM1, NPRL3, FAAP100, NSMCE3, GIT1, ZNF570, UBIAD1, ZFP1, HNRNPKP4, SMARCD1, NECAB3,
FRG2C, QRICH1, ZKSCAN2, ZCCHC3, DNLZ, ZBTB12, RP11-209A2.1, RNF10, KLHL35, ANKRD13B, HOXA2, ADRB2, CHID1, UCKL1, RHBDD3, ACD, IRX5, CITED4, LIN37, TMEM256-PLSCR3, PIAS3, TGDS, CUEDC2, NT5M, UCK1,
UST, ZNF235, CRTC1, TOMM40L, POLR3H, SH3BGR, ACOT7, FNDC8, ABHD5, NGF, CABLES2, PAOX, LAGE3, ARMC5, SYN3, SETD1A, PTDSS2, EMD, ATRIP, PTOV1, STYXL1, ADPRS, MRFAP1, MBD3, SOX13,
SYNGAP1, SUFU, SLC66A1, METTL1, PODXL2, USP39, PPP2R5D, ADISSP, NRBP1, C8orf58, RRP8, SMARCAL1, ZBED8L, FHL5, SERPINH1P1, PSMD7, CNTROB, APH1B, NUBP2, RUMY1, PMPCA, RPUSD2, RACK1, DDX23, CCDC163,
CASTOR3P, ATP6V0E2, ZNF581, HNRNPA1, RPL35A, GPX4, ZNF48, FBXL19, RPL5, SMG8, AGBL5, OSER1, KRT35, BOD1, WIZ, NELFB, RPS11, TCF3, RP11-514O12.4, KAT8, BEGAIN, COL8A2, MDGA1, B4GALNT4, COL24A1,
PLD6, SUV39H1, AP4M1, AC004951.5, CENPBD2P, CSRNP2, ASIC1, CDC34, CARD9, MCRS1, STRN4, RPL7A, SNRPB, HNRNPLL, CCDC8, PIP4K2B, TOP1MT, TMEM17, CYB5D2, ALKBH4, ATXN7L2, NOSIP, FAHD2B, TSFM, ZGPAT,
PATZ1, VPS18, ZNF668, COL26A1, ZNF821, EIF3FP3, TAF10, PNCK, HSPA12A, CTD-3092A11.1, KHDRBS3, MDFI, BCL7B, WDR88, NT5DC2, NAP1L4, STK32C, METTL25B, TNFRSF8, MADD, RPA2, CHUK, RSL1D1, NCKAP5L, RPL10,
PRICKLE3, ASPNAT, DPH1, IP6K1, ASB6, RPS8, IMP4, MAGEA13P, MAST1, NAP1L1, TMED1, HDHD5, TADA1, AC138969.4, PMS2CL, GMEB2, PRDX3, RPL18A, SEPHS1, TMEM200B, RBM8A, UBXN1, CRTC3, BORCS6, BCR

Transcription factor: DEAF1 (DEAF1 transcription factor)
